Organism: Homo sapiens
Source: SMPDB, Enrichment Map gene sets

Genes (13):
SLC28A1, NT5C, TYMS, SLC29A1, RRM2B, CMPK1, NME1, RRM1, SLC28A3, DCTD, DCK, RRM2, CTPS1

Pathway: Gemcitabine Action Pathway
Identifier: SMP0000446
